Organism: Homo sapiens
Source: Harmonizome dataset Roadmap Epigenomics Histone Modification Site Profiles
Set type: histone modification site profile
Association: gene-histone modification site profile associations by modification of histone near gene in cell or tissue
Measurement: histone DNA-binding by ChIP-seq

Genes (2160):
AACS, AARS2, AASDHPPT, AASS, ABCA17P, ABCA3, ABCA5, ABCC4, ABCC5, ABCD4, ABCE1, ABCG2, ABHD1, ABHD11, ABHD17B, ABHD18, ABHD6, ABI3, ABITRAM, ABL2, ABLIM2, ABTB1, ACAD10, ACAD11, ACAD9,
ACADM, ACBD4, ACBD5, ACBD6, ACER2, ACER3, ACO1, ACO2, ACOT7, ACOT8, ACOX1, ACP2, ACP5, ACSL3, ACSS1, ACTR10, ACTR5, ACVR1C, ACVR2A, ACY3, ACYP2, ADAM15, ADAM22, ADAMTS6, ADAMTSL5,
ADAR, ADAT2, ADAT3, ADCK1, ADCK5, ADCY9, ADGRL1, ADH5, ADI1, ADISSP, ADK, ADNP, ADORA2B, ADSL, AFDN, AFDN-DT, AFF3, AFF4, AFG1L, AFG3L1P, AFG3L2, AFMID, AFTPH, AGA, AGBL5,
AGGF1, AGL, AGMAT, AGO1, AGO2, AGO3, AGTPBP1, AHCTF1, AHI1, AHI1-DT, AIDA, AIFM1, AIFM2, AIG1, AIMP2, AK5, AK7, AK8, AK9, AKAP13, AKAP5, AKAP7, AKAP8, AKAP9, AKIP1,
AKR1B1, AKR7A2, AKT2, AKTIP, ALAS1, ALDH1B1, ALDH2, ALDH3A2, ALDH5A1, ALDH6A1, ALDOA, ALDOC, ALG10, ALG10B, ALG11, ALG14, ALG3, ALG6, ALG8, ALKBH3, ALKBH4, ALKBH6, ALMS1, ALOX15P1, ALOX5,
ALPK2, ALS2, AMACR, AMDHD1, AMER1, AMFR, AMIGO1, AMOT, ANAPC1, ANAPC10, ANAPC15, ANAPC2, ANAPC4, ANAPC7, ANGEL2, ANKEF1, ANKHD1, ANKHD1-EIF4EBP3, ANKRD17, ANKRD18DP, ANKRD28, ANKRD31, ANKRD33B, ANKRD35, ANKRD36,
ANKRD36B, ANKRD39, ANKRD40, ANKRD50, ANKRD53, ANKRD6, ANKS3, ANKS6, ANLN, ANO10, ANXA2R, ANXA4, ANXA5, ANXA7, AOPEP, AP1B1, AP1G1, AP1S2, AP2A1, AP3M1, AP5M1, AP5Z1, APBA3, APBB1, APC,
APEH, APEX2, APH1B, APLP2, APMAP, APOBEC3D, APOL3, APOO, APOOL, APPL1, AQR, ARB2A, ARCN1, AREL1, ARF3, ARF4, ARFGAP2, ARFGEF2, ARFGEF3, ARFIP1, ARG2, ARHGAP1, ARHGAP10, ARHGAP11A, ARHGAP12,
ARHGAP18, ARHGAP19, ARHGAP19-SLIT1, ARHGAP21, ARHGAP23, ARHGAP26, ARHGAP27P1, ARHGAP33, ARHGAP5, ARHGEF18, ARIH2, ARL10, ARL13B, ARL15, ARL4A, ARL6, ARL6IP6, ARMC5, ARMC7, ARMC8, ARMC9, ARNT, ARRDC1, ARRDC2, ARRDC4,
ART5, ARVCF, ASAH2B, ASAP3, ASB13, ASB8, ASCC1, ASCC2, ASCC3, ASH1L, ASH2L, ASNS, ASPHD2, ASXL2, ATAD1, ATAD3A, ATF2, ATF6B, ATG10, ATG13, ATG14, ATG16L2, ATG2B, ATG3, ATG4A,
ATG4C, ATG4D, ATG5, ATL2, ATOSA, ATP10D, ATP1A1-AS1, ATP1A3, ATP2C1, ATP5F1A, ATP5F1C, ATP5ME, ATP5MG, ATP5MJ, ATP5PF, ATP5PO, ATP6AP1, ATP6V0A1, ATP6V1C1, ATP6V1F, ATP7A, ATP8A1, ATP8B3, ATP9B, ATPAF1,
ATPAF2, ATR, ATRN, ATXN3, ATXN7L2, AUNIP, AUP1, AURKB, AVEN, AVPI1, AXDND1, B3GALNT2, B3GNT9, B9D1, B9D2, BABAM2, BACE1, BAD, BAG1, BAG2, BAIAP2, BANF1, BAX, BBIP1, BBLN,
BBOF1, BBS1, BBS12, BBS4, BBS5, BBS7, BBS9, BCAS2, BCAS3, BCDIN3D, BCKDHA, BCKDHB, BCS1L, BDH2, BDP1, BET1, BET1L, BICD1, BICDL3P, BIN1, BIRC5, BLM, BLOC1S5, BLOC1S5-TXNDC5, BLVRB,
BLZF1, BMF, BMP1, BMPR1A, BMPR2, BMS1P4, BNIP3, BNIP3L, BOD1L1, BORA, BORCS7, BORCS7-ASMT, BORCS8, BORCS8-MEF2B, BPGM, BPHL, BRAP, BRCA1, BRCC3, BRD3OS, BRD8, BRIX1, BRME1, BRMS1L, BROX,
BRPF3, BRWD1-AS1, BSN-DT, BST2, BTAF1, BTBD10, BTBD7, BTD, BTF3L4, BTN2A2, BTN2A3P, BTRC, BUB1, BUB1B, BUD31, BZW2, C10orf88, C10orf95, C11orf24, C11orf65, C11orf68, C11orf71, C11orf91, C12orf42, C12orf60,
C12orf75, C14orf93, C15orf62, C16orf46, C16orf95, C17orf100, C17orf107, C19orf25, C19orf44, C19orf48P, C1D, C1orf159, C1orf216, C1orf220, C1orf50, C1orf53, C21orf58, C2CD3, C2orf15, C2orf42, C2orf69, C2orf76, C3AR1, C3orf52, C4orf36,
C4orf46, C5orf22, C5orf34, C5orf52, C5orf63, C6orf89, C8orf82, C9orf43, C9orf78, C9orf85, CA13, CA2, CACTIN, CALCOCO1, CALCOCO2, CALR3, CALU, CAMK2N1, CAMK2N2, CAMKK1, CAMSAP2, CAMTA1, CAND2, CAPN5, CAPRIN2,
CARF, CARM1, CARMIL1, CASC2, CASP4, CASP6, CASTOR3P, CAT, CBFA2T2, CBR4, CBX8, CBY1, CC2D1A, CC2D2A, CC2D2B, CCAR1, CCDC112, CCDC121, CCDC122, CCDC124, CCDC126, CCDC134, CCDC136, CCDC138, CCDC14,
CCDC144BP, CCDC152, CCDC159, CCDC163, CCDC169, CCDC169-SOHLH2, CCDC171, CCDC180, CCDC184, CCDC24, CCDC28A, CCDC34, CCDC42, CCDC43, CCDC47, CCDC57, CCDC6, CCDC61, CCDC62, CCDC7, CCDC82, CCDC83, CCDC85C, CCDC87, CCDC88A,
CCDC90B, CCDC93, CCNB1, CCNB2, CCNF, CCNJ, CCNK, CCNL2, CCNQ, CCNT2, CCNYL1, CCPG1, CCR1, CCR10, CCRL2, CCS, CCT6A2P, CCT6A3P, CCT6B, CCZ1, CCZ1B, CD151, CD37, CD59, CD70,
CD72, CD99L2, CDADC1, CDC20, CDC23, CDC25A, CDC27, CDC37L1, CDC40, CDC42BPA, CDC42BPB, CDC42BPG, CDCA7, CDH24, CDIN1, CDIPT, CDK1, CDK10, CDK11A, CDK11B, CDK13, CDK18, CDK7, CDK8, CDKL2,
CDKL3, CDKL5, CDKN2A, CDKN2B, CDKN2B-AS1, CDON, CDPF1, CDS1, CDT1, CEACAM1, CEBPD, CECR3, CELSR3, CENATAC, CENPA, CENPE, CENPF, CENPH, CENPK, CENPL, CENPW, CEP104, CEP112, CEP126, CEP131,
CEP152, CEP162, CEP164, CEP170B, CEP19, CEP192, CEP250, CEP290, CEP295, CEP41, CEP43, CEP44, CEP55, CEP57, CEP57L1, CEP63, CEP70, CEP72, CEP78, CEP89, CEPT1, CERS5, CETN2, CETN3, CETN4P,
CFAP20DC, CFAP210, CFAP263, CFAP36, CFAP410, CFAP43, CFAP52, CFAP92, CFDP1, CFH, CFL2, CGN, CHAC1, CHAC2, CHAF1B, CHAMP1, CHCHD1, CHCHD10, CHCHD5, CHCHD6, CHCHD7, CHD6, CHD9, CHFR, CHIC1,
CHKA, CHKB, CHKB-CPT1B, CHLSN, CHMP1A, CHMP1B, CHMP2B, CHMP5, CHMP6, CHN1, CHPF, CHPT1, CHRNA5, CHST10, CHST2, CHTF18, CHUK, CIAO3, CIAPIN1, CIB2, CIDEB, CIDECP1, CIMIP5, CIPC, CIRSR,
CISD2, CIT, CITED4, CKAP5, CKS2, CLASP2, CLCC1, CLCN5, CLCN7, CLEC7A, CLIC4, CLIP1, CLIP2, CLIP4, CLMN, CLP1, CLPB, CLPTM1L, CLPX, CLSTN1, CLTC, CLTCL1, CLYBL, CMC1, CMC4,
CMPK1, CMSS1, CMTM4, CNEP1R1, CNIH1, CNIH4, CNKSR2, CNOT2, CNOT6L, CNOT7, CNPY4, COA1, COA4, COG2, COG4, COG6, COG7, COL27A1, COL5A1, COL6A1, COL6A2, COMMD1, COMMD10, COMMD2, COMMD3,
COMMD3-BMI1, COMMD4, COMMD6, COPB1, COPE, COPG1, COPG2, COPRS, COPS4, COPS7A, COQ3, COQ5, COQ7, COQ8B, COQ9, CORIN, CORO1C, COX10, COX11, COX16, COX17, COX19, COX4I1, COXFA4, CPAP,
CPLANE1, CPNE3, CPNE7, CPNE8, CPOX, CPPED1, CPSF2, CPSF3, CPSF4, CRABP2, CRADD, CREB1, CREB3L2, CREG1, CRIM1, CRIP2, CRIP3, CRIPT, CRLS1, CRTC1, CRTC3, CRYBB2P1, CRYL1, CRYZ, CSF1,
CSF2, CSNK2A1, CSTF1, CSTF2, CSTF3, CSTPP1, CTC1, CTDSPL2, CTH, CTNNAL1, CTNNBIP1, CTNS, CTSL, CTSO, CTTN, CTTNBP2NL, CUL1, CUL2, CUTC, CUX1, CWC15, CWC22, CWF19L2, CXCL16, CXorf58,
CYB5A, CYB5D1, CYCS, CYFIP1, CYP2U1, CYP4F12, CYP4V2, CYP51A1, CYP7B1, CYRIB, CYSTM1, CYTH2, CZIB, D2HGDH, DAGLB, DAP, DARS2, DAW1, DBF4, DBF4B, DBI, DBT, DCAF17, DCAF4, DCAF6,
DCAKD, DCBLD1, DCBLD2, DCDC1, DCP1B, DCPH1, DCTD, DCTN1, DCTN2, DCTN3, DCTN5, DCTN6, DCUN1D1, DCUN1D5, DDX10, DDX11L2, DDX12P, DDX42, DDX50, DDX59, DDX60, DEAF1, DECR1, DEDD, DELE1,
DEMA1, DENND11, DENND1B, DENND2C, DENND4A, DENND6B, DEPDC1B, DERA, DERL3, DESI1, DET1, DFFB, DGAT2, DGCR6, DGCR6L, DGKD, DHCR7, DHDH, DHODH, DHPS, DHRS11, DHRS4, DHRS4L1, DHRS4L2, DHRS7,
DHRS7B, DHX15, DHX29, DHX30, DHX34, DHX57, DHX8, DIAPH3, DIDO1, DIP2A, DIS3L, DIS3L2, DISP1, DLAT, DLD, DLGAP5, DMC1, DMWD, DMXL1, DNAAF11, DNAAF19, DNAAF4-CCPG1, DNAAF8, DNAAF9, DNAH3,
DNAH6, DNAH7, DNAI7, DNAJA1, DNAJB4, DNAJB5, DNAJC1, DNAJC10, DNAJC11, DNAJC13, DNAJC17, DNAJC24, DNAJC25, DNAJC25-GNG10, DNAJC27, DNAJC27-AS1, DNAJC28, DNAJC9-AS1, DNAL1, DNAL4, DNASE1L1, DNASE2, DNM1, DNM1P46, DNMBP,
DNTTIP1, DOCK4, DOCK7, DOCK8, DOCK9, DOK4, DONSON, DORIP1, DPCD, DPH2, DPH6, DPM1, DPP7, DPP8, DPY19L2P2, DPY19L4, DPY30, DPYD, DRAP1, DRC2, DRC3, DRC4, DRC9, DRG1, DROSHA,
DSCC1, DSN1, DSTYK, DTD1, DTD2, DTNB, DTNBP1, DTWD1, DTWD2, DTX1, DTX2, DTX3, DTX4, DTYMK, DUS3L, DUSP18, DUSP19, DUSP22, DUSP23, DUSP3, DUSP6, DVL3, DYM, DYNC1LI1, DYNC2H1,
DYNLRB1, DYNLRB2, DYRK3, DZANK1, E2F5, E2F6, E2F7, E2F8, EAF2, EBP, EBPL, ECD, ECE2, ECI1, ECI2, EDC3, EDEM3, EEF1E1, EEF1E1-BLOC1S5, EEF2KMT, EEFSEC, EFCAB13, EFCAB6, EFCAB7, EFHC1,
EFHC2, EFHD1, EFNA4, EFNB1, EFTUD2, EGLN3, EGOT, EGR4, EHD3, EID1, EIF1AD, EIF2AK3, EIF2AK4, EIF2B3, EIF2B4, EIF2B5, EIF3D, EIF3J, EIF3L, EIF4E2, EIF5A2, EIF6, ELAPOR2, ELAVL1, ELL3,
ELMOD2, ELMOD3, ELOVL4, ELP1, ELP3, ELP4, EMC3, EMC4, EMC6, EMC7, EMC8, EMD, EMG1, EML2, EML3, EML5, EMP1, ENDOD1, ENDOG, ENDOV, ENGASE, ENHO, ENOX2, ENPP4, ENTPD5,
ENTPD7, ENTREP3, ENY2, EOGT, EPB41L4A, EPB41L5, EPC2, EPHX2, EPOP, EPS15L1, EPSTI1, ERAL1, ERAP1, ERAP2, ERBB3, ERBIN, ERC1, ERCC1, ERCC2, ERCC4, ERCC5, ERCC6, ERCC6L, ERCC6L2-AS1, ERCC8,
ERG28, ERGIC3, ERH, ERI1, ERI2, ERI3, ERICH6, ERMAP, ERMARD, ERP44, ERRFI1, ERV3-1, ESAM, ESD, ESRRA, ESYT2, ETFA, ETFDH, ETFRF1, ETNK2, ETV7, EVA1C, EVI5L, EXD2, EXO5,
EXOC1, EXOC2, EXOC3, EXOC3-AS1, EXOC4, EXOC5, EXOC6B, EXOC7, EXOSC10, EXOSC2, EXOSC3, EXOSC5, EXOSC6, EXOSC8, EXTL3, EZH2, F11R, F2R, F3, FAAH2, FAAP100, FAAP24, FADS2, FADS3, FAF2,
FAH, FAHD2A, FAM110C, FAM111B, FAM114A2, FAM117B, FAM120C, FAM135A, FAM153CP, FAM156A, FAM161A, FAM161B, FAM167A, FAM168A, FAM171B, FAM174A, FAM185A, FAM199X, FAM201A, FAM204A, FAM216A, FAM217B, FAM220A, FAM222A, FAM222B,
FAM227B, FAM229B, FAM234B, FAM241B, FAM24B, FAM24B-CUZD1, FAM32A, FAM3A, FAM43A, FAM50B, FAM53A, FAM66B, FAM66C, FAM76A, FAM86B1, FAM86B2, FAM86C1P, FAM86C2P, FAM86DP, FAM86EP, FAM86FP, FAM89A, FAN1, FANCA, FANCB,
FANCC, FANCD2, FANCE, FANCF, FANCI, FANCL, FAR1, FARP2, FARS2, FASTK, FASTKD2, FBF1, FBH1, FBLN7, FBXL18, FBXL19-AS1, FBXL6, FBXO11, FBXO25, FBXO27, FBXO30, FBXO32, FBXO33, FBXO4, FBXO42,
FBXO43, FBXO44, FBXO45, FBXO47, FBXW8, FBXW9, FCF1, FCHO2, FCSK, FDX2, FDXACB1, FDXR, FECH, FEM1A, FERRY3, FEZ2, FGD6, FGF14-IT1, FGF22, FGGY, FHIT, FHL3, FIG4, FIP1L1, FIRRM,
FKBP1B, FKBP5, FKRP, FKTN, FLII, FLJ30679, FLJ36777, FLYWCH2, FMO4, FMO5, FNIP2, FOXK2, FOXO3, FOXRED2, FPGT, FPGT-TNNI3K, FRA10AC1, FRG1BP, FRMD5, FRMD6-AS1, FRMD8, FRS3, FSAF1, FSD1L, FTCDNL1,
FTO, FUBP3, FUCA1, FUNDC1, FUZ, FXR2, FZD5, FZD6, G6PD, GAB2, GABARAPL1, GABPA, GALC, GALE, GALNT11, GALNT3, GANC, GARRE1, GAS2L1, GATB, GBGT1, GCA, GCDH, GCFC2, GCLM,
GCNT1, GCSH, GDAP1, GDAP2, GEMIN4, GEMIN8P4, GEN1, GFER, GFM2, GFOD2, GFPT1, GFPT2, GGCT, GGH, GHRLOS, GID8, GINM1, GINS1, GINS2, GIPR, GIT1, GK5, GKAP1, GLB1L2, GLB1L3,
GLCE, GLE1, GLI4, GLMN, GLO1, GLOD4, GLRX2, GLRX5, GLS2, GM2A, GMDS, GMPPA, GNA12, GNAI3, GNAO1, GNAQ, GNAZ, GNB1, GNPAT, GNPNAT1, GNPTAB, GNRHR2, GNS, GOLGA2, GOLGA4,
GOLGA8B, GOLGB1, GOLIM4, GOLM2, GOLPH3L, GOLT1B, GOSR1, GPAA1, GPALPP1, GPAM, GPAT3, GPATCH2, GPATCH3, GPC2, GPHRA, GPKOW, GPN3, GPR132, GPR135, GPR137B, GPR137C, GPR157, GPR180, GPR3, GPR55,
GPR63, GPRIN1, GPT2, GREM2, GRHL1, GRHPR, GRIPAP1, GRSF1, GRWD1, GSK3A, GSS, GSTCD, GSTM1, GSTM4, GSTZ1, GTF2A1, GTF2E1, GTF2F2, GTF2H5, GTF2IRD2, GTF3C1, GTF3C3, GTF3C6, GTPBP10, GTSE1,
GTSE1-DT, GUSBP2, GUSBP4, GUSBP5, GXYLT1, GYS1, H2AC14, H2BC18, H2BC21, H2BC26, H2BC5, H2BC6, H3C7, H4C16, H4C3, H4C4, H4C8, H4C9, HACD1, HACD2, HACD3, HACE1, HACL1, HADH, HADHA,
HADHB, HARBI1, HARS1, HARS2, HASPIN, HAVCR2, HBEGF, HCG25, HCG26, HDAC1, HDAC10, HDAC11, HDAC2, HDAC6, HDHD2, HDHD3, HDHD5-AS1, HEATR5A, HEBP1, HECTD2, HECTD4, HELLS, HELQ, HELZ2, HERC3,
HERC6, HEXA, HEXA-AS1, HEXIM2, HEY2, HFE, HIBADH, HIBCH, HIC1, HIGD2A, HIGD2B, HILPDA, HINT2, HIP1, HIPK3, HIRA, HJURP, HLA-H, HLA-L, HLCS, HLTF, HMBOX1, HMCES, HMG20B, HMGA1,
HMGB2, HMGB3, HMGCL, HMGN5, HMGXB4, HOMER1, HOMEZ, HOOK1, HOOK2, HOXB2, HOXB7, HPDL, HPGD, HPN, HPS4, HS1BP3, HSBP1, HSBP1L1, HSCB, HSD11B1, HSD17B10, HSD17B11, HSD17B12, HSD17B4, HSD17B7,
HSD17B7P2, HSD52, HSDL2, HSP90AA1, HSPA2, HSPA4L, HSPA6, HSPG2, HTATIP2, HTR6, HTR7P1, HTT, HTT-AS, HYAL3, HYCC2, IAH1, IBA57, ICA1L, ICAM3, ID1, ID2, IDH3A, IDH3B, IDH3G, IER3IP1,
IFFO1, IFI30, IFI6, IFIH1, IFIT1, IFIT2, IFIT3, IFNGR1, IFNLR1, IFT172, IFT22, IFT27, IFT38, IFT52, IFT57, IFT81, IGBP1, IGF1R, IGHMBP2, IK, IKBIP, IKBKB, IKZF4, IL15, IL17D,
IL17RE, IL18BP, IL18R1, IL1RAP, IL27RA, ILDR2, ILRUN, IMMP1L, IMMP2L, IMP4, IMPA1, IMPA2, ING2, INGX, INKA1, INO80, INPP4B, INPP5B, INPP5K, INPPL1, INTS12, INTS15, INTS4, INTS6, INTS8,
INTS9, INVS, IPO13, IQCB1, IQUB, IRAG1-AS1, IRAK1BP1, IRF8, IRGQ, IRS2, ISCA2, ISOC1, ISOC2, ITFG1, ITGA3, ITGAM, ITGB1BP1, ITGB2, ITGB3BP, ITGB5, ITGB8, ITPKC, ITPR2, ITPR3, ITSN1,
IVD, IWS1, JAM3, JMJD7, JMJD7-PLA2G4B, JOSD2, JPT2, JRKL, JUN, KANK1, KANK3, KANSL1L, KANSL2, KATNAL1, KATNB1, KATNBL1, KATNIP, KAZALD1, KBTBD3, KBTBD4, KBTBD6, KCMF1, KCNJ11, KCNK15, KCNMB4,
KCNQ1OT1, KCTD10, KCTD13, KCTD18, KCTD5, KCTD6, KCTD9, KDM2A, KDM4D, KDM5D, KGD4, KHDC1, KIAA0319, KIAA0930, KIAA1143, KIAA1328, KIAA1586, KIAA1958, KICS2, KIDINS220, KIF11, KIF19, KIF1B, KIF21A, KIF22,
KIF24, KIF27, KIF2A, KIF3C, KIF4A, KIFAP3, KIFC2, KIN, KIRREL2, KIT, KIZ, KLC1, KLC4, KLF7, KLF8, KLHDC10, KLHL2, KLHL22, KLHL26, KLHL3, KLHL32, KLHL42, KLHL8, KMO, KNL1,
KNOP1, KPNA3, KPNA5, KPNB1, KPTN, KRABD4, KRAS, KRTAP21-3, LACC1, LAMTOR5, LANCL1, LANCL2, LAPTM4B, LARP1B, LARS2, LCA5, LCLAT1, LCMT1, LCOR, LCORL, LDAH, LDHB, LDOC1, LENG9, LEPR,
LEPROT, LETM1, LETMD1, LGALS17A, LGALS3BP, LGALS9, LHFPL1, LHPP, LIG3, LIMA1, LIMD1, LIMK1, LIMK2, LIMS1, LIN37, LIN52, LIN7B, LIN9, LINC00115, LINC00235, LINC00240, LINC00426, LINC00471, LINC00526, LINC00574,
LINC00612, LINC01547, LINC02913, LIPA, LIPT1, LIPT2, LLGL1, LLPH, LMBRD1, LMBRD2, LMF1, LMF2, LMLN, LMNTD2, LMTK2, LNP1, LNPK, LOC100128398, LOC100130451, LOC100130950, LOC100132352, LOC100133091, LOC100133315, LOC100268168, LOC100270746,
LOC100270804, LOC100272217, LOC100287015, LOC100287944, LOC100288069, LOC100288181, LOC100289495, LOC100289561, LOC100294362, LOC100379224, LOC100499484, LOC100505478, LOC100505658, LOC100506469, LOC100507053, LOC100507250, LOC100507373, LOC100507462, LOC100507564, LOC100630923, LOC148413, LOC148709, LOC152225, LOC154761, LOC220729,
LOC257396, LOC283335, LOC283683, LOC283856, LOC283922, LOC284080, LOC285074, LOC285626, LOC286059, LOC339803, LOC391322, LOC399815, LOC401052, LOC439994, LOC440028, LOC440461, LOC441242, LOC554206, LOC554223, LOC642846, LOC643542, LOC643770, LOC644656, LOC645513, LOC648987,
LOC728024, LOC728084, LOC728323, LOC728392, LOC728613, LOC728730, LOC728752, LOC728989, LOC81691, LONRF1, LPCAT3, LPIN2, LPP-AS2, LRATD2, LRCH3, LRIF1, LRIG2, LRP1, LRP11, LRP12, LRP6, LRPPRC, LRR1, LRRC1, LRRC27,
LRRC28, LRRC3, LRRC34, LRRC42, LRRC45, LRRC47, LRRC49, LRRC61, LRRC73, LRRC8D, LRRCC1, LRRFIP2, LRRIQ3, LRRK2, LRWD1, LSM10, LSM11, LSM14B, LSR, LSS, LTB4R, LXN, LY75, LY75-CD302, LY96,
LYAR, LYPLA1, LYPLAL1, LYRM4, LYRM7, LYSMD1, LYSMD4, LZIC, LZTFL1, LZTR1, MACROD1, MAD2L1, MAF1, MAGOH, MAK, MALSU1, MAML1, MAN2B1, MANBA, MANBAL, MANEA, MAP2K5, MAP2K7, MAP3K12, MAP3K13,
MAP3K21, MAP4K3, MAP6D1, MAPK11, MAPKAP1, MAPKAPK5, MAPKBP1, MAPRE3, MARCHF2, MARCHF3, MARCHF6, MARCHF7, MARVELD2, MAST2, MASTL, MATCAP2, MAU2, MAVS, MBOAT2, MBTD1, MBTPS1, MBTPS2, MCCC1, MCCC2, MCF2L,
MCM3AP-AS1, MCM5, MCMDC2, MCOLN1, MCPH1, MCTS1, MCU, MDH1B, MDM2, ME1, ME2, MECR, MED1, MED11, MED13L, MED14, MED19, MED30, MED9, MEF2A, MEGF8, MELTF-AS1, MEMO1, MESD, MESP1,
METAP1, METAP1D, METTL16, METTL17, METTL22, METTL2B, METTL5, MFAP3, MFGE8, MFSD1, MFSD6, MGC16275, MGMT, MGST3, MIA3, MIB2, MICAL2, MICU1, MICU2, MICU3, MIER1, MIF4GD, MIGA1, MIMS1, MINDY3,
MIPEP, MIR1205, MIR1206, MIR1470, MIR191, MIR210, MIR210HG, MIR212, MIR29B1, MIR3180-5, MIR3184, MIR3619, MIR3655, MIR3656, MIR3662, MIR3665, MIR3917, MIR3936HG, MIR4466, MIR4518, MIR4523, MIR4638, MIR4710, MIR4737, MIR4741,
MIR4751, MIR4754, MIR4767, MIR638, MIR648, MIR760, MIR762, MIR92B, MIRLET7I, MISO1, MKI67, MKS1, MLF1, MLLT6, MLYCD, MMAA, MMAB, MMADHC, MMRN1, MMS19, MMS22L, MOAP1, MOB1A, MOB1B, MOCOS,
MOCS2, MON2, MORN2, MORN5, MOSMO, MOSPD2, MOV10, MPC1, MPHOSPH6, MPI, MPND, MPP1, MPST, MPV17, MPV17L2, MRI1, MRNIP, MRPL11, MRPL15, MRPL16, MRPL2, MRPL20, MRPL21, MRPL32, MRPL36,
MRPL37, MRPL38, MRPL39, MRPL4, MRPL42, MRPL45, MRPL45P2, MRPL58, MRPS12, MRPS15, MRPS17, MRPS18A, MRPS18C, MRPS21, MRPS23, MRPS24, MRPS26, MRPS27, MRPS28, MRS2, MRTFA, MRTFB, MSANTD3, MSANTD4, MSH6,
MSL3B, MSMO1, MSRB1, MSS51, MST1P2, MST1R, MSTO1, MT1E, MT1F, MT1X, MTA3, MTCH2, MTCP1, MTERF1, MTFR1, MTHFD2L, MTHFS, MTIF2, MTMR10, MTMR8, MTMR9, MTOR, MTPAP, MTRES1, MTX1,
MTX2, MUL1, MUM1, MUTYH, MVB12A, MVB12B, MVK, MX1, MXD3, MYH7B, MYLK-AS1, MYO5A, MYO6, MYO9A, MYOF, MYPOP, MZF1, MZT1, MZT2A, NAA16, NAA40, NAA50, NAA80, NAAA, NAB1,
NACAD, NACC1, NADK, NAE1, NAGPA, NANP, NAP1L2, NAP1L5, NAPB, NAPEPLD, NAPRT, NARF, NATD1, NAXE, NBAS, NBR2, NCAPD3, NCAPG2, NCAPH2, NCK1, NCKAP1, NCKIPSD, NCOA7, NCOR1, NCSTN,
NDFIP2, NDOR1, NDUFA11, NDUFA12, NDUFA13, NDUFA2, NDUFA3, NDUFA5, NDUFA8, NDUFAB1, NDUFAF1, NDUFAF2, NDUFAF3, NDUFAF4, NDUFAF6, NDUFB1, NDUFB2, NDUFB3, NDUFB5, NDUFB6, NDUFB9, NDUFS3, NDUFS4, NDUFS5, NDUFS7,
NDUFV1, NDUFV3, NECAP1, NEDD4, NEDD4L, NEIL2, NEIL3, NEK1, NEK2, NEK3, NEK4, NELFA, NELFB, NICOL1, NKAPD1, NOPCHAP1, NSMCE3, PABIR1, PALM2AKAP2, PALS1, PALS2, PATJ, PCOTH, PEX39, PHAF1,
PHETA1, PIMREG, PPP3CA-DT, PRDM10-DT, PRXL2A, PUDP, PUM3, QNG1, RADX, RAMAC, RETREG1, RIDA, RIMOC1, RNF32-DT, RTL6, RTL8A, RTL8C, SACK1G, SAMTOR, SANBR, SELENOI, SHLD1, SLC49A4, SLC67A2, SLC71A2,
SLC71A3P, SLF1, SNHG29, SPACA9, SPEN-AS1, SPINDOC, SPMIP4, STMP1, TEDC2, TENT5A, TESMIN, TIMM29, TLCD3A, TMEM250, TMEM94, TOP6BL, TSLIG2, TSLIG3A, UTP25, VCF2, VMA22, VPS35L, VPS50, WASHC2A, WASHC2C,
WASHC5, XTBD1, YJU2, YJU2B, ZFTA, ZNF473CR, ZNF875, ZNG1A, ZNG1C, ZNG1E

Gene list: H3K27ac_CD4+ CD25- IL17+ PMA-Ionomcyin stimulated Th17 Primary Cells
